# Lentigo

Organism: Homo sapiens
Source: DisGeNET, all sources
Class: Disease or Syndrome

Score below 0.1, mostly text-mined (19):
- MC1R (melanocortin 1 receptor)
- PRKAR1A (protein kinase cAMP-dependent type I regulatory subunit alpha)
- EDN1 (endothelin 1)
- MEN1 (menin 1)
- WNT1 (Wnt family member 1)
- CDKN2A (cyclin dependent kinase inhibitor 2A)
- FGF7 (fibroblast growth factor 7)
- GSTM1 (glutathione S-transferase mu 1)
- HLA-G (major histocompatibility complex, class I, G)
- CCN1 (cellular communication network factor 1)
- KIT (KIT proto-oncogene, receptor tyrosine kinase)
- MLH1 (mutL homolog 1)
- MSH2 (mutS homolog 2)
- NRAS (NRAS proto-oncogene, GTPase)
- STAT3 (signal transducer and activator of transcription 3)
- TYR (tyrosinase)
- SMNDC1 (survival motor neuron domain containing 1)
- PRAME (PRAME nuclear receptor transcriptional regulator)
- H3P10 (H3 histone pseudogene 10)

UMLS: C0023321
